Organism: Homo sapiens
Source: HGNC gene groups

Members (5):
- SPAG4 (sperm associated antigen 4)
- SUN1 (Sad1 and UNC84 domain containing 1)
- SUN2 (Sad1 and UNC84 domain containing 2)
- SUN3 (Sad1 and UNC84 domain containing 3)
- SUN5 (Sad1 and UNC84 domain containing 5)

Gene group: SUN family (SUN)
SUN proteins are type-II transmembrane proteins with nuclear-oriented N-termini and lumenal C-termini. Named for SUN domain family members (Sad1p, Unc-84) they all share a conserved SUN domain at the C-terminus of the lumenal domain. This lumenal region of SUN proteins also includes an extended coiled-coil domain. The nucleoplasmic domain of SUN proteins is structurally less characterized, but at least in some mammalian family members, has been shown to be capable of nuclear localization independent of the rest of the protein. References: PMID:29813079, PMID:29408528.
Identifier: HGNC group 1968
Parent terms: subgroup of Linker of nucleoskeleton and cytoskeleton complex subunits
